Organism: Homo sapiens
Source: Harmonizome dataset GO Molecular Function Annotations 2023
Set type: molecular function
Association: gene-molecular function associations from curated gene annotations
Measurement: association by literature curation

Genes (8):
SLC38A7 SLC38A4 SLC38A1 SLC6A2 SLC38A3 SLC6A15 SLC38A2 SLC6A9

Gene list: neutral L-amino acid:sodium symporter activity
Link: http://amigo.geneontology.org/amigo/term/GO:0005295
